# Rib fusion

Organism: Homo sapiens
Source: Human Phenotype Ontology gene annotations

Complete or partial merging of adjacent ribs.

Genes with this phenotype in their diseases (49):
- ACTB (actin beta): Becker nevus syndrome (ORPHA:64755, occasional)
- ANKRD11 (ankyrin repeat domain 11): KBG syndrome (OMIM:148050)
- CASZ1 (castor zinc finger 1): 1p36 deletion syndrome (ORPHA:1606, occasional)
- CHRNG (cholinergic receptor nicotinic gamma subunit): autosomal recessive multiple pterygium syndrome (OMIM:265000); Autosomal recessive multiple pterygium syndrome (ORPHA:2990, occasional)
- COG1 (component of oligomeric golgi complex 1): COG1-congenital disorder of glycosylation (OMIM:611209, 2/2); COG1-CDG (ORPHA:263508, frequent)
- CPLX1 (complexin 1): Wolf-Hirschhorn syndrome (ORPHA:280, frequent); Wolf-Hirschhorn syndrome (OMIM:194190, frequent)
- CTBP1 (C-terminal binding protein 1): Wolf-Hirschhorn syndrome (ORPHA:280, frequent); Wolf-Hirschhorn syndrome (OMIM:194190, frequent)
- DLL3 (delta like canonical Notch ligand 3): Autosomal recessive spondylocostal dysostosis (ORPHA:2311, very frequent); spondylocostal dysostosis 1, autosomal recessive (OMIM:277300, 2/2)
- DMRT2 (doublesex and mab-3 related transcription factor 2): spondylocostal dysostosis 7 (OMIM:621523, 2/2)
- FAAP100 (FA core complex associated protein 100): Fanconi anemia complementation group X (OMIM:621258, 2/3)
- FGFRL1 (fibroblast growth factor receptor like 1): Wolf-Hirschhorn syndrome (OMIM:194190, frequent)
- GABRD (gamma-aminobutyric acid type A receptor subunit delta): 1p36 deletion syndrome (ORPHA:1606, occasional)
- GLI3 (GLI family zinc finger 3): Pallister-Hall syndrome (ORPHA:672, frequent); Pallister-Hall syndrome (OMIM:146510, very rare)
- HES7 (hes family bHLH transcription factor 7): Autosomal recessive spondylocostal dysostosis (ORPHA:2311, very frequent); spondylocostal dysostosis 4, autosomal recessive (OMIM:613686, 2/3)
- HSPG2 (heparan sulfate proteoglycan 2): 1p36 deletion syndrome (ORPHA:1606, occasional)
- KCNAB2 (potassium voltage-gated channel subfamily A regulatory beta subunit 2): 1p36 deletion syndrome (ORPHA:1606, occasional)
- LETM1 (leucine zipper and EF-hand containing transmembrane protein 1): Wolf-Hirschhorn syndrome (ORPHA:280, frequent); Wolf-Hirschhorn syndrome (OMIM:194190, frequent)
- LFNG (LFNG O-fucosylpeptide 3-beta-N-acetylglucosaminyltransferase): Autosomal recessive spondylocostal dysostosis (ORPHA:2311, very frequent); spondylocostal dysostosis 3, autosomal recessive (OMIM:609813)
- LUZP1 (leucine zipper protein 1): 1p36 deletion syndrome (ORPHA:1606, occasional)
- MAP3K7 (mitogen-activated protein kinase kinase kinase 7): cardiospondylocarpofacial syndrome (OMIM:157800)
- MESP2 (mesoderm posterior bHLH transcription factor 2): Autosomal recessive spondylocostal dysostosis (ORPHA:2311, very frequent); spondylocostal dysostosis 1, autosomal recessive (OMIM:277300, 2/2); spondylocostal dysostosis 2, autosomal recessive (OMIM:608681)
- MMP23B (matrix metallopeptidase 23B): 1p36 deletion syndrome (ORPHA:1606, occasional)
- MYH3 (myosin heavy chain 3): Autosomal recessive multiple pterygium syndrome (ORPHA:2990, occasional)
- NELFA (negative elongation factor complex member A): Wolf-Hirschhorn syndrome (ORPHA:280, frequent)
- NSD2 (nuclear receptor binding SET domain protein 2): Wolf-Hirschhorn syndrome (ORPHA:280, frequent); Wolf-Hirschhorn syndrome (OMIM:194190, frequent)
- NXN (nucleoredoxin): Autosomal recessive Robinow syndrome (ORPHA:1507, frequent)
- ODC1 (ornithine decarboxylase 1): Global developmental delay-alopecia-macrocephaly-facial dysmorphism-structural brain anomalies syndrome (ORPHA:544488, occasional)
- PDPN (podoplanin): 1p36 deletion syndrome (ORPHA:1606, occasional)
- PIGG (phosphatidylinositol glycan anchor biosynthesis class G (EMM blood group)): Wolf-Hirschhorn syndrome (ORPHA:280, frequent)
- PRDM16 (PR/SET domain 16): 1p36 deletion syndrome (ORPHA:1606, occasional)
- PRKCZ (protein kinase C zeta): 1p36 deletion syndrome (ORPHA:1606, occasional)
- PTCH1 (patched 1): Gorlin syndrome (ORPHA:377, frequent)
- PTCH2 (patched 2): Gorlin syndrome (ORPHA:377, frequent)
- RECQL4 (RecQ like helicase 4): Baller-Gerold syndrome (OMIM:218600)
- RERE (arginine-glutamic acid dipeptide repeats): 1p36 deletion syndrome (ORPHA:1606, occasional)
- RIPPLY2 (ripply transcriptional repressor 2): Autosomal recessive spondylocostal dysostosis (ORPHA:2311, very frequent)
- ROR2 (ROR family WNT receptor 2): autosomal recessive Robinow syndrome (OMIM:268310, 20/24); Autosomal recessive Robinow syndrome (ORPHA:1507, frequent)
- SH2B1 (SH2B adaptor protein 1): Proximal 16p11.2 microdeletion syndrome (ORPHA:261197, very rare)
- SIX6 (SIX homeobox 6): anophthalmia/microphthalmia-esophageal atresia syndrome (OMIM:206900)
- SKI (SKI proto-oncogene): 1p36 deletion syndrome (ORPHA:1606, occasional)
- SON (SON DNA and RNA binding protein): ZTTK syndrome (ORPHA:500150, occasional); ZTTK syndrome (OMIM:617140, 1/7)
- SOX2 (SRY-box transcription factor 2): anophthalmia/microphthalmia-esophageal atresia syndrome (OMIM:206900)
- SPEN (spen family transcriptional repressor): 1p36 deletion syndrome (ORPHA:1606, occasional)
- SUFU (SUFU negative regulator of hedgehog signaling): Gorlin syndrome (ORPHA:377, frequent)
- TBX6 (T-box transcription factor 6): Autosomal recessive spondylocostal dysostosis (ORPHA:2311, very frequent)
- TMCO1 (transmembrane and coiled-coil domains 1): craniofacial dysmorphism, skeletal anomalies, and impaired intellectual development 1 (OMIM:213980); Cerebrofaciothoracic dysplasia (ORPHA:1394, very frequent)
- UBE4B (ubiquitination factor E4B): 1p36 deletion syndrome (ORPHA:1606, occasional)
- WDR83OS (WD repeat domain 83 opposite strand): neurodevelopmental disorder with variable familial hypercholanemia (OMIM:621016, 1/3)
- WHCR (Wolf-Hirschhorn syndrome): Wolf-Hirschhorn syndrome (OMIM:194190, frequent)

Further genes annotated to more specific terms (2):
FOXF1 BRD4

Identifier: HP:0000902
Synonyms: Fused ribs
Parent terms: is a Abnormal rib morphology
Child terms with annotated genes: Posterior rib fusion (3)
